TTC9C (Homo sapiens): relations recorded in MSigDB transcription factor motif sets

TTC9C has its expression controlled by AHR; ATP12A; CEBPA; EGR1; EGR4; FOXO4; HNF1A; ITGAL; MAZ; NR1H3; OR5I1; PITX2; PPARA; TFAP4.